Organism: Homo sapiens
Source: Harmonizome dataset DISEASES Text-mining Gene-Disease Association Evidence Scores
Set type: disease
Association: gene-disease associations from automated text-mining of biomedical literature
Measurement: association by text-mining

Genes (76):
CRP, CXCR1, CXCL8, SERPINA2, IL6, TLR4, CXCR2, B2M, TTC39A, MDH2, MDH1, IRF3, CD79A, TREM1, ARHGEF6, ALB, DNAJC16, XCR1, C1QTNF12, IL1B, SERPINH1, MEOX2, PIR, ARHGEF7, KAT8,
CXCL5, MRPL58, CXCL1, MUC7, TLR5, CXCL2, CXCL3, TNF, MPO, TOB1, IL6R, MIRLET7B, GRHL1, CYSLTR1, UBAP1, SH3BP5, KLHL27, LYZ, SCNN1G, TGFB1, NECTIN1, CXCL10, LCN2, MIF, NPHS1,
SOD2, ADM, WAPL, FBP1, UMOD, CHRM3, TLR6, CPN1, PORCN, IL1A, MN1, AQP3, CABIN1, NOD1, GGT2P, IL10, CASP3, GUSB, PGF, HAVCR1, EXT1, MIR145, CST3, NFATC1, TLR1,
LY96

Gene list: acute pyelonephritis
